janus-kinase-2
Homo sapiens, Harmonizome dataset Phosphosite Textmining Biological Term Annotations

Set type: biological term
Association: protein-biological term associations by occurrence of biological term in abstracts of publications describing phosphosite on protein
Measurement: association by text-mining

Genes (95):
- STAT2 (signal transducer and activator of transcription 2)
- RPS6KB1 (ribosomal protein S6 kinase B1)
- IKBKB (inhibitor of nuclear factor kappa B kinase subunit beta)
- IL10RA (interleukin 10 receptor subunit alpha)
- PRKAA1 (protein kinase AMP-activated catalytic subunit alpha 1)
- CSF3R (colony stimulating factor 3 receptor)
- CTLA4 (cytotoxic T-lymphocyte associated protein 4)
- EIF2AK2 (eukaryotic translation initiation factor 2 alpha kinase 2)
- NOS3 (nitric oxide synthase 3)
- AGTR1 (angiotensin II receptor type 1)
- CREB1 (cAMP responsive element binding protein 1)
- BTK (Bruton tyrosine kinase)
- FLT1 (fms related receptor tyrosine kinase 1)
- MAP2K3 (mitogen-activated protein kinase kinase 3)
- CSRP1 (cysteine and glycine rich protein 1)
- DOK1 (docking protein 1)
- MAP3K5 (mitogen-activated protein kinase kinase kinase 5)
- OSBP (oxysterol binding protein)
- PRKCE (protein kinase C epsilon)
- PTPN6 (protein tyrosine phosphatase non-receptor type 6)
- ERBB2 (erb-b2 receptor tyrosine kinase 2)
- NFKBIA (NFKB inhibitor alpha)
- CCND2 (cyclin D2)
- SIRPA (signal regulatory protein alpha)
- OSMR (oncostatin M receptor)
- PRLR (prolactin receptor)
- ITGB3 (integrin subunit beta 3)
- STAT6 (signal transducer and activator of transcription 6)
- MAPK8 (mitogen-activated protein kinase 8)
- RPS6KA5 (ribosomal protein S6 kinase A5)
- STAT5A (signal transducer and activator of transcription 5A)
- PRMT5 (protein arginine methyltransferase 5)
- STAT3 (signal transducer and activator of transcription 3)
- MAP2K6 (mitogen-activated protein kinase kinase 6)
- H3C1 (H3 clustered histone 1)
- LEPR (leptin receptor)
- PRKCD (protein kinase C delta)
- BAD (BCL2 associated agonist of cell death)
- GAP43 (growth associated protein 43)
- SLC40A1 (solute carrier family 40 member 1)
- PAK1 (p21 (RAC1) activated kinase 1)
- JAK2 (Janus kinase 2)
- EIF4EBP1 (eukaryotic translation initiation factor 4E binding protein 1)
- STAT1 (signal transducer and activator of transcription 1)
- MAPK9 (mitogen-activated protein kinase 9)
- JAK3 (Janus kinase 3)
- GATA1 (GATA binding protein 1)
- MAPK14 (mitogen-activated protein kinase 14)
- PLD2 (phospholipase D2)
- RPS6 (ribosomal protein S6)
- RPS6KA1 (ribosomal protein S6 kinase A1)
- STAT5B (signal transducer and activator of transcription 5B)
- PAG1 (phosphoprotein membrane anchor with glycosphingolipid microdomains 1)
- SH2B1 (SH2B adaptor protein 1)
- PPP1R12A (protein phosphatase 1 regulatory subunit 12A)
- AKT1 (AKT serine/threonine kinase 1)
- PPP2CA (protein phosphatase 2 catalytic subunit alpha)
- ATF2 (activating transcription factor 2)
- PTPN11 (protein tyrosine phosphatase non-receptor type 11)
- GAB2 (GRB2 associated binding protein 2)
- EIF4E (eukaryotic translation initiation factor 4E)
- LYN (LYN proto-oncogene, Src family tyrosine kinase)
- ARHGEF1 (Rho guanine nucleotide exchange factor 1)
- PDGFRB (platelet derived growth factor receptor beta)
- CXCR4 (C-X-C motif chemokine receptor 4)
- CDKN1B (cyclin dependent kinase inhibitor 1B)
- GRB2 (growth factor receptor bound protein 2)
- JUN (Jun proto-oncogene, AP-1 transcription factor subunit)
- RET (ret proto-oncogene)
- JAK1 (Janus kinase 1)
- GHR (growth hormone receptor)
- SOCS3 (suppressor of cytokine signaling 3)
- MAPK3 (mitogen-activated protein kinase 3)
- IL13RA1 (interleukin 13 receptor subunit alpha 1)
- ELK1 (ETS transcription factor ELK1)
- EGFR (epidermal growth factor receptor)
- RAPGEF1 (Rap guanine nucleotide exchange factor 1)
- GTF2I (general transcription factor IIi)
- CCR2 (C-C motif chemokine receptor 2)
- HLTF (helicase like transcription factor)
- EPOR (erythropoietin receptor)
- RELA (RELA proto-oncogene, NF-kB subunit)
- STAT4 (signal transducer and activator of transcription 4)
- INSR (insulin receptor)
- IL6ST (interleukin 6 cytokine family signal transducer)
- IFNAR1 (interferon alpha and beta receptor subunit 1)
- SRC (SRC proto-oncogene, non-receptor tyrosine kinase)
- RHOA (ras homolog family member A)
- CSF2RB (colony stimulating factor 2 receptor subunit beta)
- GSK3B (glycogen synthase kinase 3 beta)
- TYK2 (tyrosine kinase 2)
- IRS1 (insulin receptor substrate 1)
- FLNA (filamin A)
- MAPK1 (mitogen-activated protein kinase 1)
- MPL (MPL proto-oncogene, thrombopoietin receptor)
